# Muscle cells, Large vessels

Organism: Mus musculus
Source: singleCellBase
Tissue: Large vessels

Markers, PMID 32166394 (4):
- Acta2 (actin alpha 2, smooth muscle, aorta)
- Cnn1 (calponin 1)
- Myh11 (myosin, heavy polypeptide 11, smooth muscle)
- Tagln (transgelin)

Subtypes: Smooth muscle cells
Papers: Cellular and Molecular Life Sciences
